Retinal ganglion cell, Retina
Homo sapiens, CellMarker 2.0

Cell Ontology: CL:0000740
Papers: A single-cell transcriptome atlas of the adult human retina. The EMBO journal 2019 (PMID 31436334) | Single-cell transcriptomic atlas of the human retina identifies cell types associated with age-related macular degeneration. Nature communications 2019 (PMID 31653841) | OFF-transient alpha RGCs mediate looming triggered innate defensive response. Current biology : CB 2021 (PMID 33798432)
Tissue: Retina
Condition: normal

Marker genes (6):
- SLC17A6 (solute carrier family 17 member 6): experiment (PMID 31653841)
- GAP43 (growth associated protein 43): experiment (PMID 31436334)
- NEFM (neurofilament medium chain): experiment (PMID 31653841)
- NEFL (neurofilament light chain): experiment (PMID 31436334, 31653841)
- SNCG (synuclein gamma): experiment (PMID 31436334, 31653841)
- KCNIP2 (potassium voltage-gated channel interacting protein 2): experiment (PMID 33798432)
